Organism: Homo sapiens
Source: Rat Genome Database disease ontology annotations
Evidence codes: IAGP association of genotype and phenotype

Genes annotated directly (2):
- SCN2A (sodium voltage-gated channel alpha subunit 2): IAGP from ClinVar PMID:11371648; IAGP from ClinVar PMID:15048894; IAGP from ClinVar PMID:17386050; 21 more
- KCNQ3 (potassium voltage-gated channel subfamily Q member 3): IAGP from ClinVar PMID:16883520; IAGP from ClinVar PMID:17576681; IAGP from ClinVar PMID:18625963; 4 more

Further genes annotated to more specific terms (3):
- ATP1A3 (ATPase Na+/K+ transporting subunit alpha 3)
- KCNQ2 (potassium voltage-gated channel subfamily Q member 2)
- NEXMIF (neurite extension and migration factor)

Disease: benign familial neonatal epilepsy
Identifier: DOID:14777
Synonyms: benign familial neonatal convulsions; benign familial neonatal infantile seizures; benign familial neonatal seizures; familial neonatal seizures
Parent terms: is a neonatal period electroclinical syndrome
Child terms with annotated genes: Benign Familial Neonatal Seizures, 1 (4); Benign Familial Neonatal Seizures, 2 (2)
